Relations of Homo sapiens SDHAF4 in curated interaction databases, through Pathway Commons

SDHAF4 interacts with CD81 (IntAct/BioGRID) [PMID 32296183]; CYB5B (IntAct/BioGRID) [PMID 32296183]; DDX39A (BioGRID) [PMID 32393512]; ECH1 (BioGRID) [PMID 27499296]; GLRX5 (BioGRID) [PMID 27499296]; HNRNPL (BioGRID) [PMID 28611215]; LEMD3 (BioGRID) [PMID 35831314]; NLN (BioGRID) [PMID 35831314]; PITRM1 (BioGRID) [PMID 27499296]; PMPCA (BioGRID) [PMID 27499296]; SDHA (IntAct/BioGRID) [PMID 28514442, 33961781]; SDHAF3 (IntAct/BioGRID) [PMID 26186194, 28514442, 33961781]; TMLHE (BioGRID) [PMID 27499296]; UPK1B (IntAct/BioGRID) [PMID 32296183].